Organism: Dictyostelium discoideum
Source: Gene Ontology annotations
Aspect: molecular function
Evidence codes: IBA biological aspect of ancestor; IEA electronic annotation; ISS sequence or structural similarity

Genes annotated directly (1):
- lpd (dihydrolipoamide dehydrogenase): enables, IEA; IBA; ISS PMID:15003488

GO term: dihydrolipoyl dehydrogenase (NADH) activity
Catalysis of the reaction: N(6)-[(R)-dihydrolipoyl]-L-lysyl-[protein] + NAD+ = N(6)-[(R)-lipoyl]-L-lysyl-[protein] + NADH + H+.
Identifier: GO:0004148
Parent terms: is a oxidoreductase activity, acting on a sulfur group of donors, NAD(P) as acceptor
